Organism: Homo sapiens
Source: Harmonizome dataset DisGeNET Gene-Phenotype Associations
Set type: phenotype
Association: gene-phenotype associations curated from genetic association studies
Measurement: genetic association by data aggregation from genome-wide association and other genetic association studies

Genes (9):
- CDK13 (cyclin dependent kinase 13)
- EP300 (EP300 lysine acetyltransferase)
- GLI3 (GLI family zinc finger 3)
- MECP2 (methyl-CpG binding protein 2)
- CREBBP (CREB binding lysine acetyltransferase)
- PANK2 (pantothenate kinase 2)
- ATXN8 (ataxin 8)
- PNKD (PNKD metallo-beta-lactamase domain containing)
- GATAD2B (GATA zinc finger domain containing 2B)

Gene set: Facial Grimacing
Link: https://www.disgenet.org/browser/0/1/0/C0234853
